# negative regulation of viral transcription

Organism: Mus musculus
Source: Gene Ontology annotations
Aspect: biological process
Evidence codes: IEA electronic annotation; ISO sequence orthology; ISS sequence or structural similarity

Any process that stops, prevents, or reduces the frequency, rate or extent of viral transcription.

Genes annotated directly (2):
- Hexim1 (hexamethylene bis-acetamide inducible 1): involved in, IEA; ISO
- Zfp36 (zinc finger protein 36): involved in, ISS; IEA; ISO

Genes annotated directly: involved in, ISO (15):
Trim11, Larp7, Trim27, Trim32, Trim21, Ifitm3, Sp100, Ifitm6, Csprs, Trim13, Trim31, Mid2, Trim14, Ifitm7, Trim62

Identifier: GO:0032897
Synonyms: down regulation of viral transcription; down-regulation of viral transcription; downregulation of viral transcription
Parent terms: is a regulation of viral transcription; is a negative regulation of viral process
Regulates: negatively regulates viral transcription
